Organism: Caenorhabditis elegans
Source: WormBase development annotations

Genes expressed at this stage: WBPaper00040986 (109):
mel-28, elt-2, sup-37, lin-39, tbx-37, T22C8.3, ceh-6, alr-1, rad-54.L2, pes-1, egl-27, ceh-36, ttx-3, sdz-28, ref-1, eef-1A.1, ceh-21, pax-3, tbx-38, nhr-25, dpl-1, F16B12.6, nhr-68, cep-1, fkh-4,
vab-7, saeg-2, lir-2, lin-1, his-72, gadr-1, tbx-8, die-1, pha-4, ceh-43, hlh-26, nob-1, egl-5, mnm-2, glp-1, zip-8, lgmn-1, dpy-31, elt-6, attf-4, pros-1, cdc-5L, nhr-79, unc-130, B0310.2,
C25D7.10, nhr-69, myrf-2, lin-13, hlh-16, dmd-4, swsn-7, nhr-171, tps-2, hlh-1, F21D5.9, hmg-1.2, tbx-35, mml-1, pgp-2, sma-9, ref-2, rbm-26, dhhc-10, dsl-1, C50F7.5, nhr-2, nhr-49, ceh-41, mab-5,
nhr-23, lsy-27, cnd-1, ceh-27, zip-9, tlp-1, pgp-3, pbrm-1, eor-1, lin-11, madf-10, sdz-38, pal-1, aptf-4, moe-3, tbx-9, hnd-1, isw-1, R144.3, tbx-11, cwn-1, nhr-57, nfyb-1, lin-32, elt-1,
hlh-3, mir-57, mep-1, irx-1, ceh-16, skr-8, nhr-67, attf-2, lin-26

Life stage: 213 min post first-cleavage Ce
The time period encompassing the 213rd minute post first cleavage at 20 Centigrade with respect to Sulston's lineage tree.
Identifier: WBls:0000324
Parent terms: is a occurrent; is a C. elegans life stage occurring during gastrulation; part of gastrulating embryo Ce
